diet induced thermogenesis
Gallus gallus, Gene Ontology annotations

The process that results in increased metabolic rate in tissues of an organism. It is triggered by the detection of dietary excess. This process is achieved via signaling in the sympathetic nervous system.

Identifier: GO:0002024
Parent terms: is a adaptive thermogenesis; part of response to dietary excess
Aspect: biological process
Evidence codes: IEA electronic annotation; ISS sequence or structural similarity

Genes annotated directly (1):
- SCT (secretin): involved in, ISS

Genes annotated directly: involved in, IEA (4):
TRPV4, SORL1, OMA1, APPL2
